comorbidities
Homo sapiens, Harmonizome dataset GeneRIF Biological Term Annotations

Set type: biological term
Association: gene-biological term associations from literature-supported statements describing functions of genes
Measurement: association by literature curation

Genes (16):
SLC6A3 LEP DRD4 MGAT2 ABCA1 SLC6A4 CAMP RBP4 SRF ADIPOQ CRP SAA2 GHR IL18 SAA1 WNT5A
